# Stress response: thioredoxin

Organism: Caenorhabditis elegans
Source: WormCat

Genes (15):
- dib-1 (Thioredoxin-like protein)
- glrx-10 (Glutaredoxin-1)
- glrx-21 (Glutaredoxin domain-containing protein)
- glrx-22 (Glutaredoxin domain-containing protein)
- glrx-3 (Glutaredoxin 3)
- glrx-5 (Glutaredoxin-related protein 5, mitochondrial)
- T05F1.11 (protein-disulfide reductase)
- trx-1 (Thioredoxin-1)
- trx-2 (Thioredoxin;putative thioredoxin-2)
- trx-4 (Thioredoxin)
- txdc-12.1 (Thioredoxin domain-containing protein)
- txdc-17 (Thioredoxin domain-containing protein 17)
- txl-1 (Thioredoxin-like protein)
- Y46E12A.3 (Glutaredoxin domain-containing protein)
- Y55F3AR.2 (Thioredoxin domain-containing protein)
